regulation of nucleotide-binding domain, leucine rich repeat containing receptor signaling pathway
Macaca mulatta, Gene Ontology annotations

Any process that modulates the frequency, rate, or extent of a nucleotide-binding domain, leucine rich repeat containing receptor signaling pathway (NLR) pathway.

Identifier: GO:0070424
Parent terms: is a regulation of cytoplasmic pattern recognition receptor signaling pathway
Regulates: regulates nucleotide-binding domain, leucine rich repeat containing receptor signaling pathway
Child terms with annotated genes: negative regulation of nucleotide-binding domain, leucine rich repeat containing receptor signaling pathway (4); positive regulation of nucleotide-binding domain, leucine rich repeat containing receptor signaling pathway (5); regulation of nucleotide-binding oligomerization domain containing 1 signaling pathway (3); regulation of nucleotide-binding oligomerization domain containing 2 signaling pathway (8)
Aspect: biological process
Evidence codes: IEA electronic annotation

Genes annotated directly (3):
- BIRC2 (baculoviral IAP repeat containing 2): involved in, IEA
- BIRC3 (baculoviral IAP repeat containing 3): involved in, IEA
- SLC15A4 (solute carrier family 15 member 4): involved in, IEA

Further genes annotated to more specific terms (8):
- ERBIN (erbb2 interacting protein)
- LOC720054 (heat shock 70 kDa protein 1A)
- NAGK (N-acetylglucosamine kinase)
- PTPN22 (protein tyrosine phosphatase non-receptor type 22)
- SLC15A3 (solute carrier family 15 member 3)
- SLC46A2 (solute carrier family 46 member 2)
- TNFAIP3 (TNF alpha induced protein 3)
- ZNRF4 (zinc and ring finger 4)
